Set: PMC8209618-CAM4-10-3839-s001.docx-3-NTRK3 NTRK3
Species: Homo sapiens
Database: Enrichr library Rummagene kinases
Study: PMC8209618
Set type: gene sets mined from supplementary tables of open-access papers
Resource: https://rummagene.com/

Genes (24):
PAX5, PGAP3, PIK3C2B, PBX1, NUP98, PAK3, PAX8, NUMA1, PBRM1, PDGFRA, PDGFB, PDGFRB, PHOX2B, PER1, PAX7, PIK3CD, PAX3, PIK3CB, NUP214, PDE4DIP, PIK3CG, PALB2, PARP1, PIK3CA
